Set: Omenn syndrome
Species: Homo sapiens
Database: Enrichr library Jensen DISEASES
Set type: genes associated with a disease
Resource: http://diseases.jensenlab.org/

Genes (10):
EFNA5 RAG2 KPNA5 RRAGD RAG1 IL2RG DCLRE1C PGM3 AIRE CARD9
